cytosolic ribosome assembly
Caenorhabditis elegans, Gene Ontology annotations

The aggregation, arrangement and bonding together of the large and small ribosomal subunits into a functional cytosolic ribosome. Distinct stages of this process take place first in the nucleolus, then in the nucleus and finally in the cytosol.

Identifier: GO:0042256
Synonyms: mature ribosome assembly
Parent terms: is a ribosome assembly
Child terms with annotated genes: cytosolic small ribosomal subunit assembly (1)
Aspect: biological process
Evidence codes: IBA biological aspect of ancestor; IEA electronic annotation

Genes annotated directly (3):
- sbds-1 (Ribosome maturation protein SBDS): involved in, IEA
- eif-6 (Eukaryotic translation initiation factor 6): involved in, IEA
- K10C3.5 (Elongation factor-like 1;Tr-type G domain-containing protein): involved in, IBA; IEA

Further genes annotated to more specific terms (1):
F57B10.8
